carbonyl reductase (NADPH) activity (GO:0004090)
Homo sapiens, miEAA, GO Annotations indirect mature

microRNAs (38):
hsa-miR-3161, hsa-miR-153-5p, hsa-miR-7110-5p, hsa-miR-1275, hsa-miR-744-5p, hsa-miR-4443, hsa-miR-93-3p, hsa-miR-6842-5p, hsa-miR-3663-3p, hsa-miR-6751-5p, hsa-miR-6803-5p, hsa-miR-6797-5p, hsa-miR-3174, hsa-miR-181d-5p, hsa-miR-124-3p, hsa-miR-7109-5p, hsa-miR-1255a, hsa-miR-921, hsa-miR-1249-5p, hsa-miR-1909-5p, hsa-miR-6835-5p, hsa-miR-484, hsa-miR-5694, hsa-miR-1-3p, hsa-miR-1255b-5p,
hsa-miR-3177-3p, hsa-miR-6752-5p, hsa-miR-2392, hsa-miR-323a-3p, hsa-miR-3606-5p, hsa-miR-186-5p, hsa-miR-1265, hsa-miR-190a-3p, hsa-miR-599, hsa-miR-92a-3p, hsa-miR-1250-3p, hsa-miR-4665-5p, hsa-miR-6515-5p
